Organism: Mus musculus (genes given as human orthologs)
Source: Harmonizome dataset MPO Gene-Phenotype Associations
Set type: phenotype
Association: gene-phenotype associations from phenotyping studies of knockout mice
Measurement: association by various assays depending on phenotype

Genes (124):
- ABCC9 (ATP binding cassette subfamily C member 9)
- ACHE (acetylcholinesterase (Yt blood group))
- ADCYAP1 (adenylate cyclase activating polypeptide 1)
- ADRA2B (adrenoceptor alpha 2B)
- AGT (angiotensinogen)
- AHI1 (Abelson helper integration site 1)
- ANO1 (anoctamin 1)
- AP1G1 (adaptor related protein complex 1 subunit gamma 1)
- ARID5B (AT-rich interaction domain 5B)
- ATE1 (arginyltransferase 1)
- ATXN1 (ataxin 1)
- BARHL2 (BarH like homeobox 2)
- BARX2 (BARX homeobox 2)
- BCS1L (BCS1 ubiquinol-cytochrome c reductase complex chaperone)
- BHMT (betaine--homocysteine S-methyltransferase)
- CAV1 (caveolin 1)
- CBY1 (chibby 1, beta catenin antagonist)
- CD36 (CD36 molecule (CD36 blood group))
- CDO1 (cysteine dioxygenase type 1)
- CEBPA (CCAAT enhancer binding protein alpha)
- CELF1 (CUGBP Elav-like family member 1)
- CEP290 (centrosomal protein 290)
- CHRNE (cholinergic receptor nicotinic epsilon subunit)
- CLPS (colipase)
- COL10A1 (collagen type X alpha 1 chain)
- COL7A1 (collagen type VII alpha 1 chain)
- CSF1 (colony stimulating factor 1)
- CYP27B1 (cytochrome P450 family 27 subfamily B member 1)
- DDR2 (discoidin domain receptor tyrosine kinase 2)
- DNM3OS (DNM3 opposite strand/antisense RNA)
- DST (dystonin)
- E2F3 (E2F transcription factor 3)
- EEF1A2 (eukaryotic translation elongation factor 1 alpha 2)
- EPCAM (epithelial cell adhesion molecule)
- FBXW8 (F-box and WD repeat domain containing 8)
- FGFR2 (fibroblast growth factor receptor 2)
- FKBP8 (FKBP prolyl isomerase 8)
- FOS (Fos proto-oncogene, AP-1 transcription factor subunit)
- FOXJ1 (forkhead box J1)
- FOXP2 (forkhead box P2)
- GALC (galactosylceramidase)
- GGA1 (golgi associated, gamma adaptin ear containing, ARF binding protein 1)
- GGA3 (golgi associated, gamma adaptin ear containing, ARF binding protein 3)
- GHRHR (growth hormone releasing hormone receptor)
- GNAS (GNAS complex locus)
- GNB5 (G protein subunit beta 5)
- GNG3 (G protein subunit gamma 3)
- GPAM (glycerol-3-phosphate acyltransferase, mitochondrial)
- GPR50 (G protein-coupled receptor 50)
- GRIN3B (glutamate ionotropic receptor NMDA type subunit 3B)
- GTF2IRD1 (GTF2I repeat domain containing 1)
- HADHB (hydroxyacyl-CoA dehydrogenase trifunctional multienzyme complex subunit beta)
- HAP1 (huntingtin associated protein 1)
- HMGA2 (high mobility group AT-hook 2)
- HTR2C (5-hydroxytryptamine receptor 2C)
- IGF1 (insulin like growth factor 1)
- IL10 (interleukin 10)
- INVS (inversin)
- ITPRID2 (ITPR interacting domain containing 2)
- KCNJ11 (potassium inwardly rectifying channel subfamily J member 11)
- KIF14 (kinesin family member 14)
- KIT (KIT proto-oncogene, receptor tyrosine kinase)
- KLF3 (KLF transcription factor 3)
- L1CAM (L1 cell adhesion molecule)
- LGMN (legumain)
- LMF1 (lipase maturation factor 1)
- LMNA (lamin A/C)
- LTN1 (listerin E3 ubiquitin protein ligase 1)
- MCHR1 (melanin concentrating hormone receptor 1)
- MECP2 (methyl-CpG binding protein 2)
- MGP (matrix Gla protein)
- MYH11 (myosin heavy chain 11)
- MYO5A (myosin VA)
- MYO7A (myosin VIIA)
- NFIX (nuclear factor I X)
- NLRP3 (NLR family pyrin domain containing 3)
- NMUR2 (neuromedin U receptor 2)
- NR2E1 (nuclear receptor subfamily 2 group E member 1)
- PCSK1 (proprotein convertase subtilisin/kexin type 1)
- PEX7 (peroxisomal biogenesis factor 7)
- PFDN1 (prefoldin subunit 1)
- PKD1 (polycystin 1, transient receptor potential channel interacting)
- PLAGL2 (PLAG1 like zinc finger 2)
- PNPLA8 (patatin like domain 8, phospholipase A2)
- POPDC2 (popeye domain cAMP effector 2)
- PPP1R13B (protein phosphatase 1 regulatory subunit 13B)
- PRKAB1 (protein kinase AMP-activated non-catalytic subunit beta 1)
- PRKDC (protein kinase, DNA-activated, catalytic subunit)
- PRLR (prolactin receptor)
- PSAP (prosaposin)
- PURA (purine rich element binding protein A)
- RAPGEF3 (Rap guanine nucleotide exchange factor 3)
- RELN (reelin)
- RGS5 (regulator of G protein signaling 5)
- RGS7 (regulator of G protein signaling 7)
- RHBDF1 (rhomboid 5 homolog 1)
- RND3 (Rho family GTPase 3)
- RRM2B (ribonucleotide reductase regulatory TP53 inducible subunit M2B)
- RUNX1 (RUNX family transcription factor 1)
- RUNX2 (RUNX family transcription factor 2)
- SHH (sonic hedgehog signaling molecule)
- SHOX2 (SHOX homeobox 2)
- SIRT1 (sirtuin 1)
- SLC30A7 (solute carrier family 30 member 7)
- SLC4A1 (solute carrier family 4 member 1 (Diego blood group))
- SLC4A10 (solute carrier family 4 member 10)
- SLC5A1 (solute carrier family 5 member 1)
- SLC6A5 (solute carrier family 6 member 5)
- SNX27 (sorting nexin 27)
- SOX8 (SRY-box transcription factor 8)
- SP4 (Sp4 transcription factor)
- TAX1BP1 (Tax1 binding protein 1)
- TMEFF2 (transmembrane protein with EGF like and two follistatin like domains 2)
- TRIB2 (tribbles pseudokinase 2)
- TSN (translin)
- TTC8 (tetratricopeptide repeat domain 8)
- VDR (vitamin D receptor)
- VEGFA (vascular endothelial growth factor A)
- WFS1 (wolframin ER transmembrane glycoprotein)
- XDH (xanthine dehydrogenase)
- XIRP2 (xin actin binding repeat containing 2)
- XRCC6 (X-ray repair cross complementing 6)
- ZDHHC13 (zDHHC palmitoyltransferase 13)
- ZNF148 (zinc finger protein 148)

Gene list: slow postnatal weight gain
the weight gain over a span of postnatal developmental time is slower than controls, with or without ever attaining a similar weight to controls as adults (Mammalian Phenotype Ontology, MP_0008489)
Link: http://www.informatics.jax.org/searches/Phat.cgi?id=MP:0008489
